# SU-DHL-1

Organism: Homo sapiens
Source: Harmonizome dataset GDSC Cell Line Gene Expression Profiles
Set type: cell line
Association: gene-cell line associations by differential expression of gene across cell lines
Measurement: gene expression by microarray

High expression (385):
GK THUMPD2 CDK5RAP2 ZNF45 GPLD1 ZNF224 GTPBP8 CYTH4 HSD17B7 ALK LSM2 SLC25A37 DICER1 NDST2 ZNF180 STAT3 PRR3 DRC9 NECAB2 SNRPD2 PCNX1 DMWD GTF2H4 KAT2A MEGF8
ERO1A SYMPK RBKS LIMK2 ADAM19 SBNO2 IKZF1 EXOSC5 SOCS3 POLR1G RABAC1 RBM48 PEX1 CSNK2B CD300C COASY GYG1 PRRC2A IL2RA EZH1 PGS1 SLAMF8 CSGALNACT2 ABT1 ALAS1
IL10 AQP9 ADAM28 KRIT1 SKIC2 NCR1 CHSY1 ICOS BATF3 TMPRSS11D ATR UPK1B SLC26A4 NOD2 MRPS18B NKG7 FLOT2 USP32 CD163 RORA GATAD1 IGFLR1 LARS2 PCNX2 SIPA1L1
SLC1A5 MAPK11 MMP20 ZNF576 CCHCR1 TRIM27 MPPE1 FKBPL MYBPC2 AGTPBP1 DMPK TNFRSF9 ARAP2 FCER1G ERCC1 THPO HCG18 VPS8 CLASRP STAT5B ARIH2 GZMB PFKFB3 CMAHP ABCF1
RCAN2 SERPINA1 EIF1AX CACNA2D3 CFHR2 TRIM38 BAG6 SIGLEC7 TNFRSF8 DHX34 IL26 MC1R PRF1 ZSCAN26 SEC31B DYSF KIR3DL1 VPS37A HSPA1L IL6R KIR2DS1 AARSD1 NPEPPS MTHFS GEMIN8
FBXO46 NFIL3 BCL3 IL4R FKRP CFH KIR2DS3 SRI ZNF395 EGR2 ODC1 BCOR MYOM1 ACVR1B PHB1 HLX CD93 SOCS1 TTI1 KIR2DL5A PLAGL2 KIR2DS5 FOSL2 BBS9 FBL
KIR3DL3 ITK FYCO1 CLPTM1 PAFAH1B3 BECN1 DHX16 WHR1 ZSCAN12 SMG6 KPTN ETHE1 SMPDL3A FBXO17 DHX30 RNF5 ACAP1 ATF6B ZKSCAN4 GPR135 PSMD8 CHST2 MTRR TIMM50 SH2D2A
PSME3 PDE4DIP PAF1 IRF2 GAS1 CHRD ARID5A GLUD1 GNAL GBP2 CIC MAPK14 F5 BHLHE40 GNL1 TREM1 APOC2 PTCH1 CASP4 RPS6KA3 TBC1D2B LTBP4 GALNT2 FEM1C ATP8A2
CD300A BCKDHA BCL2A1 CEBPB CYTIP ZBTB32 DCTD MAST4 STARD13 CDK6 GZMA ACTN4 DNAJC7 CYP27B1 TNS3 AHI1 ABCD4 CIDEB GK3 CPNE1 CLIC1 IL2RB IL1R2 SERPINB3 TMEM160
ZIC1 EML2 PSD4 GEMIN4 CASP1 CLU CENPT RGS16 TANC2 CTDP1 QTRT1 CDRT4 EHMT2 PSKH1 DDX23 EPM2AIP1 AKAP9 RBM22 MAP3K9 ARHGAP15 PRPS2 STRN4 UBQLN2 ERC2 RPP21
PHKA2 ST18 PDE4D PPP5C TGS1 PSMC6 MLX NELFE CEMIP PDGFA KIR2DS2 CST7 ACIN1 IL18RAP ACTR8 SUPT5H WNT11 GNL3L ADGRE2 FUS KIR3DL2 KIR2DL3 QRICH1 NEMF DEGS1
LARS1 ITFG2 IMPDH2 ADGRG3 PBX2 BRCA1 AEBP1 ZSCAN9 FRMD4B RIN3 FBN1 IFI35 KRT8P12 KDM8 QPCTL LOC155060 LAIR2 MDC1 MAPKAPK2 POMC SERPINB4 CINP WDR41 TRAPPC2 SELPLG
IL1R1 TAF9B RPP30 FLOT1 CNP ITIH5 SMARCC1 PFKFB4 MRPS12 BCL6 ATP5MC1 ZNF574 SSH1 ARID3A SREK1IP1 TTC1 TRADD ARL4A ABHD14A POLR2H RASA2 AZI2 FGF9 HEATR1 CTSL
SLC27A2 ARHGEF1 DHX8 NEUROG2 SLC35H1 CAMLG SLC2A3 ZCCHC10 AIM2 RPL36 NSMAF FAM50B DPY19L1 BSDC1 POLA1 ZKSCAN1 NDUFA13 AGPAT1 ASIC1 NLRP3 HDAC4 RAB5C GNGT2 CD177 FRY
ALB IRF4 FGB ZFR CSF3R VCAN UAP1 CACNA2D2 ALKBH4 CISH ZFP36 SMTN COL16A1 IL17RA PDZD2 RABGGTB APOL1 AAK1 CD5 PRKX RPS9 PHF21A PMS2P3 CEP112 CREB5
NKIRAS2 GPR65 ANKLE2 PRPF38B MRPL44 XRCC1 N4BP2L1 MICB MCTP2 MON1B

Low expression (186):
PIK3R3, ANAPC13, ZNF84, SHTN1, ZNF586, MAPK6, CYB5A, GPC5, SLC9D1, SLC24A1, CLCC1, GALNT7, MGA, BAIAP2L2, EGLN1, SMAD7, ZNF460, ZNF140, SNAPC5, RAB11FIP1, SPTBN1, SLC31A1, CBX8, PLXND1, MLYCD,
SEC14L5, LGALS3BP, SWAP70, PLAC1, CDR2, TBKBP1, MTFR1, PDXK, RHEB, PEX7, CNTNAP3B, LSM4, ZNF268, SPRY2, PROC, CBS, GMFB, ZNF177, PRKAG2, MYO5C, PPP2R2D, OSTM1, ZNF141, ALDH7A1, TAF6L,
PTK2, BMP8B, CHFR, ZNF33B, CDC25B, SMURF1, SERTAD2, TMEM41B, FAM117A, PRORP, IRS2, MAPK1, CLIC4, TSPAN14, AGO4, VCL, FOXA1, DDAH1, UBE2G1, NRIP1, GPRASP1, QSER1, RIC8B, SNX9, PCCB,
JUP, ZNF155, NUDT13, ARHGAP32, CYP7B1, EGFR, KIF13A, AMOTL2, PPP1R2, CASD1, ADORA2B, HSF1, AHSG, MAPK8IP1, REG1B, SHC1, LACTB2, YWHAH, KLF3, ALDH5A1, KIAA0485, DSP, CELSR1, VAV3, CHL1,
KCNA3, NOD1, ASF1A, GPRASP3, SNN, RNF103, CCNJL, ZNF287, RHOBTB1, ADAP1, MAOA, ZNF468, ADIPOQ, PLEKHM2, C1QL1, BLVRA, LGMN, MAP4K2, CCN2, GPR37, IFNA7, PCSK1N, ZNF185, ZNF137P, PARN,
RHOBTB3, KARS1, VN1R1, MED21, ARFGEF2, SLC67A1, ELF4, RIN2, LAMP1, SQLE, TRIM2, FUCA1, BCR, UFD1, HSBP1, SNX19, PLS3, CCT6B, APP, ZNF573, GJB3, TMEM97, CCL8, ADAM10, IDH1,
DAP, KLHL12, ZFAND3, PSAT1, DPYS, ODAM, BICD1, ZNF223, RDH11, MINDY2, SYNJ2, BACE1, ITGB1, FICD, ECM1, SETD1A, ROPN1B, PRPSAP1, SLC35D2, LGR4, SOX9, SASH1, ADORA1, ACOX1, CACNB2,
GSR, PIR, TGFBR3, KIFBP, NAB2, ZNF91, GNPDA1, RAB31, DNAJB6, SHC2, USP6NL
